# AZD 5438

Organism: Homo sapiens
Source: Harmonizome dataset LINCS KinomeScan Kinase Inhibitor Targets
Set type: small molecule
Association: kinase-small molecule associations by percent inhibition of kinase by small molecule
Measurement: chemical bioactivity

Genes (88):
CSNK1E CSNK2A2 CDK2 STK17A GSK3B CDKL2 BMPR2 STK16 TLK2 CSNK1A1L BMPR1B GSK3A BMP2K CDK17 CDK3 AURKA STK3 TLK1 CHUK IRAK1 EPHB6 CSNK1D MAPK7 CSNK2A1 CDKL3
MAK CDK5 TAOK1 CILK1 PI4KB TGFBR2 CDK18 GRK4 CLK2 CDKL5 HIPK1 CDK9 NUAK2 HIPK2 CLK4 MAP3K3 MAP3K9 CLK1 HIPK3 IKBKB RIPK4 DYRK1B DCLK3 TAOK3 RIPK1
STK36 CIT ACVR1 MAP4K2 CDK14 RIOK2 CLK3 AURKC TTK AAK1 NUAK1 DYRK2 CSNK1G3 PKN2 IRAK3 ROCK2 AURKB GAK CDK15 ULK3 RIOK1 SRPK3 TNIK PIP5K1A EPHA3
STK24 MYLK4 MINK1 DDR1 NTRK2 STK25 MERTK PIP4K2B MAP3K11 STK26 HIPK4 ROCK1 CAMKK2
